Organism: Mus musculus
Source: Enrichr library MGI Mammalian Phenotype 2017
Set type: genes associated with a phenotype

Genes (14):
Aqp5, Ccr3, Grk5, Hc, Icam2, Ifng, Il4ra, Itga9, Lpar2, Runx3, Spred1, Sstr4, Tacr1, Zfp35

Gene list: MP:0001952 increased airway responsiveness
